Organism: Mus musculus
Source: MSigDB 2026.2.Mm, GO molecular function

Members (5):
Acvr1, Acvrl1, Bmpr1a, Bmpr1b, Tgfbr1

Set: GOMF_TRANSFORMING_GROWTH_FACTOR_BETA_RECEPTOR_ACTIVITY_TYPE_I
transforming growth factor beta receptor activity, type I
Exact source: GO:0005025
